Organism: Homo sapiens
Source: miEAA, NPInter mature

microRNAs (1):
- hsa-miR-149-3p

microRNA set: CNTROB
